Set: Alzheimer's disease biomarkers
Species: Homo sapiens
Database: Harmonizome dataset GWAS Catalog SNP-Phenotype Associations
Link: https://www.ebi.ac.uk/gwas/search?query=Alzheimer's disease biomarkers
Set type: phenotype
Association: gene-phenotype associations by manual GWAS curation
Measurement: genetic association by data aggregation from genome-wide association and other genetic association studies

Genes (7):
APOE APOC1 NECTIN2 GLIS3 TOMM40 CCDC134 CASC18
